Organism: Rattus norvegicus
Source: Rat Genome Database, Mammalian Phenotype annotations

Genes whose perturbation gives this phenotype (1):
- Ccdc39 (coiled-coil domain 39 molecular ruler complex subunit): PMID:31771992

Phenotype: subarachnoid hemorrhage
bleeding into the space between the arachnoid mater and the pia mater
Identifier: MP:0031109
Synonyms: subarachnoid haemorrhage; subarachnoid space haemorrhage; subarachnoid space hemorrhage
Parent terms: is a intracranial hemorrhage
